SH3RF1 (Homo sapiens): relations recorded in MSigDB transcription factor motif sets

SH3RF1 has its expression controlled by FOXD1; FOXO1; FOXO3; JUN; MAF; PITX2; SPI1; TCF3; TEAD1; ZEB1.